# TG(15:0/22:1(13Z)/20:2n6)

Organism: Homo sapiens
Source: Harmonizome dataset HMDB Metabolites of Enzymes
Set type: metabolite
Association: protein-metabolite associations by manual literature curation
Measurement: association by literature curation

Genes (34):
APOA1, APOA4, APOA5, APOB, APOC3, APOE, CD36, CEL, CES1, CETP, CPT1A, CPT1B, CPT2, DGAT1, DGAT2, LIPA, LIPC, LIPE, LIPF, LIPG, LPL, MGLL, MOGAT1, MOGAT2, MOGAT3,
MTTP, P4HB, PLB1, PNLIP, PNLIPRP1, PNLIPRP2, PNPLA3, PNPLA4, SLC27A1

Link: http://www.hmdb.ca/metabolites/HMDB43353
